# BGN

Organism: Homo sapiens
Source: miEAA, miRTarBase mature

microRNAs (11):
- hsa-miR-6856-5p
- hsa-miR-3916
- hsa-miR-6876-5p
- hsa-miR-8485
- hsa-miR-4311
- hsa-miR-4533
- hsa-miR-4476
- hsa-miR-6859-5p
- hsa-miR-6758-5p
- hsa-miR-3125
- hsa-miR-6828-5p
